G protein-coupled chemoattractant receptor activity
Dictyostelium discoideum, Gene Ontology annotations

Combining with a chemoattractant and transmitting the signal across the membrane by activating an associated G-protein; promotes the exchange of GDP for GTP on the alpha subunit of a heterotrimeric G-protein complex.

Identifier: GO:0001637
Synonyms: G protein chemoattractant receptor activity; G-protein chemoattractant receptor activity; G-protein coupled chemoattractant receptor activity
Parent terms: is a G protein-coupled receptor activity
Aspect: molecular function
Evidence codes: IDA direct assay

Genes annotated directly (2):
- carA-1 (G-protein-coupled receptor): enables, IDA PMID:11264536
- carA-2 (G-protein-coupled receptor): enables, IDA PMID:11264536
